Organism: Homo sapiens
Source: miEAA, miRTarBase mature

microRNAs (1):
hsa-miR-155-5p

microRNA set: ZNF300
